regulation of type b pancreatic cell apoptotic process
Homo sapiens, Harmonizome dataset GO Biological Process Annotations

Any process that modulates the frequency, rate or extent of type B pancreatic cell apoptotic process. (Gene Ontology, GO_2000674)

Link: http://amigo.geneontology.org/amigo/term/GO:2000674
Set type: biological process
Association: gene-biological process associations from curated gene annotations
Measurement: association by literature curation

Genes (9):
- CAPN10 (calpain 10)
- CAST (calpastatin)
- IL6 (interleukin 6)
- NEUROD1 (neuronal differentiation 1)
- NGF (nerve growth factor)
- PDX1 (pancreatic and duodenal homeobox 1)
- SPOP (speckle type BTB/POZ protein)
- TCF7L2 (transcription factor 7 like 2)
- WFS1 (wolframin ER transmembrane glycoprotein)
